GO term: establishment of vesicle localization
Species: Drosophila melanogaster
Database: Gene Ontology annotations
Description: The directed movement of a vesicle to a specific location.
Identifier: GO:0051650
Synonyms: establishment of vesicle localisation
Parent terms: is a vesicle localization; is a establishment of localization in cell; is a establishment of organelle localization
Child terms with annotated genes: synaptic vesicle transport (24); establishment of pigment granule localization (1); vesicle cytoskeletal trafficking (15); dense core granule transport (2); exosomal secretion (10); dense core granule exocytosis (4)
Aspect: biological process
Evidence codes: IEA electronic annotation

Genes annotated directly (1):
- Rop (Ras opposite): involved in, IEA

Further genes annotated to more specific terms (42):
ALiX, AP-2alpha, Aplip1, Blos1, Blos3, Cadps, Cdk5, CG13531, Cln3, DCTN1-p150, Fmr1, g, Golgin104, Hap40, Hrs, Hsp83, htt, Khc, Klp98A, lap, Liprin-alpha, milt, nonC, nudE, Pldn,
Rab11, Rab27, Rab35, Rab7, sesB, shi, Snap25, Snapin, Stip1, stnA, stnB, Syngr, Syx1A, unc-104, unc-13, Vamp7, veli
